Gene set: thrombospondin
Species: Homo sapiens
Database: Harmonizome dataset GeneRIF Biological Term Annotations
Set type: biological term
Association: gene-biological term associations from literature-supported statements describing functions of genes
Measurement: association by literature curation

Genes (50):
- ADAMTS18 (ADAM metallopeptidase with thrombospondin type 1 motif 18)
- AR (androgen receptor)
- RAC1 (Rac family small GTPase 1)
- POFUT2 (protein O-fucosyltransferase 2)
- C9 (complement C9)
- ITGA6 (integrin subunit alpha 6)
- CCN3 (cellular communication network factor 3)
- DSP (desmoplakin)
- LGALS3BP (galectin 3 binding protein)
- C8A (complement C8 alpha chain)
- HGF (hepatocyte growth factor)
- THSD7A (thrombospondin type 1 domain containing 7A)
- THSD1 (thrombospondin type 1 domain containing 1)
- VTN (vitronectin)
- PTEN (phosphatase and tensin homolog)
- HAS2 (hyaluronan synthase 2)
- TGFB2 (transforming growth factor beta 2)
- CCBE1 (collagen and calcium binding EGF domains 1)
- THBS1 (thrombospondin 1)
- C8G (complement C8 gamma chain)
- VEGFA (vascular endothelial growth factor A)
- ADAMTSL1 (ADAMTS like 1)
- ADAMTS1 (ADAM metallopeptidase with thrombospondin type 1 motif 1)
- C8B (complement C8 beta chain)
- MMP1 (matrix metallopeptidase 1)
- MMP3 (matrix metallopeptidase 3)
- IGFBP3 (insulin like growth factor binding protein 3)
- CCN1 (cellular communication network factor 1)
- MIR200A (microRNA 200a)
- ITGB1 (integrin subunit beta 1)
- ADAMTS6 (ADAM metallopeptidase with thrombospondin type 1 motif 6)
- ITGA5 (integrin subunit alpha 5)
- RSPO3 (R-spondin 3)
- NOS3 (nitric oxide synthase 3)
- JAK2 (Janus kinase 2)
- B3GLCT (beta 3-glucosyltransferase)
- ITGB3 (integrin subunit beta 3)
- THBS2 (thrombospondin 2)
- ESR1 (estrogen receptor 1)
- VWF (von Willebrand factor)
- ITGA2B (integrin subunit alpha 2b)
- SFN (stratifin)
- ADAMTS13 (ADAM metallopeptidase with thrombospondin type 1 motif 13)
- TGFB1 (transforming growth factor beta 1)
- CD47 (CD47 molecule)
- ADAMTS20 (ADAM metallopeptidase with thrombospondin type 1 motif 20)
- FGG (fibrinogen gamma chain)
- THBS4 (thrombospondin 4)
- CALR (calreticulin)
- ITGA4 (integrin subunit alpha 4)
